GO0060129 thyroid stimulating hormone secreting cell differentiation
Mus musculus, miEAA, miRWalk GO mature

microRNAs (2):
- mmu-miR-541-5p
- mmu-miR-9-5p
